# KAN (AT5G16560)

Organism: Arabidopsis thaliana
Source: AGRIS AtRegNet

Confirmed direct targets, repressed, PMID 26246448 (72):
ACR3, AGF2, AST91, AT1G01490, AT1G21590, AT1G25550, AT1G28660, AT1G35350, AT1G51805, AT1G61660, AT1G69760, AT2G21210, AT2G30990, AT2G39360, AT2G40270, AT2G42690, AT3G06750, AT3G15570, AT3G19850, AT3G49220, AT4G16980, AT4G18340, AT4G22190, AT4G24060, AT4G25620,
AT4G27300, AT4G34220, AT4G38840, AT5G09850, AT5G11090, AT5G28300, AT5G40450, AT5G61590, AT5G63410, BLH7, BRH1, BZIP61, CAX7, CIL, CIPK9, CNGC4, EDA39, EIL1, GAE6, GID1A, GTL1, HAT2, HB22, HK1, IP5PII,
JAZ6, JKD, KCS1, MAKR6, MYB59, NPY3, NPY5, PERK15, PIN4, PKS1, PMI2, PYL4, RLM3, RPT2, SERAT2;2, STP4, SUC1, TCP10, TDT, TEM1, UGT74F2, ZFP8
